DG(20:4(8Z,11Z,14Z,17Z)/20:4(5Z,8Z,11Z,14Z)/0:0)
Homo sapiens, Harmonizome dataset HMDB Metabolites of Enzymes

Link: http://www.hmdb.ca/metabolites/HMDB07547
Set type: metabolite
Association: protein-metabolite associations by manual literature curation
Measurement: association by literature curation

Genes (120):
PLCB3, CIT, RAF1, MYO9A, MYO9B, DGKE, PLCB1, GAL3ST1, DGKQ, KSR2, PLCG1, PLPP1, BRAF, PNPLA4, UNC13C, VAV1, PRKCD, PNLIP, CDC42BPG, MOGAT3, PRKCB, DGKZ, DGKA, PNPLA3, PRKCI,
LIPF, AWAT1, PRKCE, RASGRP4, AGK, LPL, RASSF5, CHPT1, PNLIPRP2, ARHGEF28, MOGAT2, DGKH, ARHGAP45, STAC, PRKCQ, MOGAT1, PLCE1, ARAF, STAC2, CEL, VAV3, LIPE, SNTG1, RAPGEF2, PRKCA,
PLCD1, PLEKHM1, CDS1, SGMS1, CHN2, VAV2, PRKCZ, PNLIPRP1, RASGRP1, RASSF1, SGMS2, PITPNM1, PNLIPRP3, UNC13B, TRPC6, ARHGAP29, DGAT1, DGKK, PNPLA2, PLCH1, STAC3, CHN1, ROCK1, PRKD2, DAGLA,
PGS1, DEF8, CDIPT, RASGRP2, PLCH2, KSR1, UNC13A, PLCG2, AKAP13, TRPC7, PRKD3, CDC42BPB, DGKI, ARHGEF2, PLCD4, PLEKHM3, PRKCH, DGAT2L6, AWAT2, PLCD3, CDC42BPA, PLCB4, CDS2, DAGLB, PLCB2,
TRPC3, RACGAP1, DGKB, TNS2, LIPG, PRKD1, DGKD, LIPC, DGAT2, PLPP2, PLPP3, PLEKHM1P1, ROCK2, PRKCG, PDZD8, DGKG, RASGRP3, PLCZ1, PCYT1A, GMIP
